# acute asthma

Organism: Xenopus tropicalis
Source: Alliance of Genome Resources disease annotations
Evidence codes: IEA electronic annotation

An asthma that is characterized by severe and sudden onset of increasing wheezing, airways closing, smooth muscle contraction, mucus plugging and lower airway edema that may be reversible upon treatment.

Associated genes (5):
- cxcl2 (C-X-C motif chemokine ligand 2): marker via orthology, IEA based on CXCL8 (Hsa)
- cxcl8a (C-X-C motif chemokine ligand 8a gene 1): marker via orthology, IEA based on CXCL8 (Hsa)
- cxcl8a.2 (C-X-C motif chemokine ligand 8a gene 2): marker via orthology, IEA based on CXCL8 (Hsa)
- cxcl8b.2 (C-X-C motif chemokine ligand 8b gene 2): marker via orthology, IEA based on CXCL8 (Hsa)
- cysltr1 (cysteinyl leukotriene receptor 1): implicated via orthology, IEA based on CYSLTR1 (Hsa)

Further genes annotated to more specific terms (4):
epx il1b LOC105946938 mpo

Identifier: DOID:0080810
Parent terms: is a asthma
Child terms with annotated genes: status asthmaticus (4)
